GOBP_POSITIVE_REGULATION_OF_NERVOUS_SYSTEM_DEVELOPMENT
Mus musculus, MSigDB 2026.2.Mm, GO biological process

positive regulation of nervous system development

Exact source: GO:0051962

Members (365):
Ace, Ache, Actr2, Actr3, Adcy10, Adgrl1, Adnp, Afdn, Agrn, Akap5, Amigo1, Anapc2, Ankrd27, Apoe, Arhgap32, Arrb2, Ascl1, Asic2, Aspa, Aspm, Atxn1, Bag1, Baiap2, Bcl11a, Bdnf,
Bex1, Bhlhb9, Bin1, Bmp2, Bmpr2, Braf, Camk2b, Caprin1, Caprin2, Cask, Cbln1, Cbln2, Cdh2, Cdh4, Cdkl3, Cdkl5, Chodl, Clcf1, Clcn2, Clec16a, Clstn1, Clstn2, Clstn3, Crabp2, Csf1r,
Ctnnb1, Ctnnd2, Cttn, Cul7, Cux1, Cux2, Cx3cl1, Cx3cr1, Cxcl12, Cxcr4, Cyfip1, Cysltr1, Dag1, Dbn1, Dct, Dcx, Dhx36, Dicer1, Disc1, Dixdc1, Dlg4, Dlg5, Dll3, Dmrta2, Dnm1l,
Dock4, Drd2, Dscam, E2f1, Eef2k, Efna5, Egfr, Egr2, Eif2b2, Eif4g2, Ell3, Elmo2, Enpp2, Ep300, Epha4, Ephb1, Ephb2, Ephb3, Etv5, Faim, Fbxo31, Fbxw8, Fgf9, Flt1, Fmr1,
Fn1, Foxg1, Fxn, Fxr1, Fxr2, Fzd3, Fzd4, Gdi1, Gfap, Gh, Ghrl, Gjc2, Gli3, Golga2, Golga4, Gper1, Grid2, Grip1, Grm5, Gsk3b, Gsx2, Hap1, Hdac1, Hdac2, Hdac6,
Hes1, Hif1a, Id2, Ifng, Igf1, Il1b, Il1rap, Il1rapl1, Il33, Il34, Il6, Il6st, Ilk, Iqsec1, Iqsec2, Islr, Islr2, Ist1, Itpka, Jade2, Jup, Kalrn, Kdm1a, Kdr, Khdc3,
Kit, L1cam, Lif, Lig4, Limk1, Lpar3, Lrp1, Lrp2, Lrp8, Lrrc4b, Lrrc4c, Lrrn1, Lrrn3, Lrtm1, Lrtm2, Lta, Lyn, Macf1, Mag, Man2a1, Map1b, Map2k1, Map2k2, Map3k13, Map6,
Mapk8, Mapre3, Mapt, Marcks, Mdk, Megf8, Met, Metrn, Mfn1, Mfn2, Mir124a-1, Mir124a-2, Mir124a-3, Mir219a-1, Mir219a-2, Mir23a, Mme, Mtor, Mup20, Musk, Myb, Myc, Myo5b, Myrf, Nap1l1,
Ndel1, Nefl, Neurl1a, Ngf, Nin, Nkx2-2, Nkx6-1, Nkx6-2, Nlgn1, Nlgn2, Nlgn3, Nog, Notch1, Nptn, Nrdc, Nrg1, Nrp1, Nrxn1, Ntf3, Ntn1, Ntrk2, Ntrk3, Numb, Numbl, Obsl1,
Olig2, Opa1, Opcml, Oprm1, Otp, Oxt, Oxtr, Pafah1b1, Pak1, Pak3, Parp6, Pax6, Pias2, Picalm, Pik3r1, Plag1, Plxnb1, Plxnb2, Plxnb3, Plxnc1, Plxnd1, Pou4f2, Pparg, Ppp1cc, Prkca,
Prkch, Prkci, Prl2c2, Prmt5, Prpf19, Ptk2, Ptn, Ptpra, Ptprd, Ptprf, Ptprz1, Qki, Rab21, Rassf10, Rela, Reln, Rgs14, Rheb, Rnd2, Rnf112, Robo1, Robo2, Rtn4, Rufy3, Runx2,
Sema4a, Sema4d, Sema5a, Sema7a, Serpine2, Serpinf1, Sgk1, Sh3glb1, Shank3, Shh, Shox2, Shtn1, Skil, Slc30a1, Slc7a5, Slit2, Slitrk1, Slitrk2, Slitrk3, Slitrk4, Slitrk5, Slitrk6, Smarcd3, Smo, Smurf1,
Snap91, Snw1, Sox10, Sox11, Sox2, Sox8, Spen, Spint1, Srcin1, Srf, Srpx2, Srrt, Ss18l1, St8sia2, Star, Stau2, Stk11, Stk25, Syndig1, Synj1, Tbc1d24, Tenm4, Tgfb1, Tgm2, Thbs2,
Tiam1, Tle6, Tlr2, Tnf, Tnfrsf12a, Tnfrsf1b, Tnik, Trak1, Trf, Trim32, Trp73, Trpc5, Trpv2, Tspo, Ttbk1, Twf2, Ube2v2, Ufl1, Vegfa, Vegfc, Vim, Vstm5, Wdr62, Wls, Wnt2,
Wnt3, Wnt3a, Wnt5a, Wnt7a, Xlr3b, Xlr4b, Xrcc2, Xrcc4, Xrcc5, Xrcc6, Zeb2, Zfp335, Zfp365, Zfp488, Zfyve27
